Organism: Nakaseomyces glabratus CBS 138
Source: Gene Ontology annotations
Aspect: molecular function
Evidence codes: IEA electronic annotation

Genes annotated directly (2):
- CAGL0J01353g: enables, IEA
- CAGL0H09416g: enables, IEA

GO term: ATP-dependent peptidase activity
Catalysis of the hydrolysis of peptide bonds, driven by ATP hydrolysis.
Identifier: GO:0004176
Parent terms: is a peptidase activity; is a ATP-dependent activity
